microRNA set: regulation of glucose metabolic process
Species: Homo sapiens
Database: miEAA, miRPathDB GO Biological process mature

microRNAs (23):
hsa-miR-1185-1-3p hsa-miR-199a-3p hsa-miR-100-5p hsa-miR-1185-2-3p hsa-miR-203a-3p hsa-miR-184 hsa-miR-126-3p hsa-miR-200c-3p hsa-miR-187-3p hsa-miR-9-3p hsa-miR-182-5p hsa-miR-200b-3p hsa-miR-26a-5p hsa-miR-451a hsa-miR-17-5p hsa-miR-339-3p hsa-miR-193a-3p hsa-miR-145-5p hsa-miR-425-3p hsa-miR-105-5p hsa-miR-4761-3p hsa-miR-429 hsa-miR-22-3p
